Relations of Homo sapiens PLCE1 in curated interaction databases, through Pathway Commons

PLCE1 interacts with ATF1 (BioGRID) [PMID 25192599]; CDC37 (BioGRID) [PMID 33961781]; CSNK1A1 (IntAct/BioGRID) [PMID 32707033]; FKBP5 (BioGRID) [PMID 33961781]; FUS (BioGRID) [PMID 25192599]; H1-0 (IntAct/BioGRID) [PMID 30021884]; HRAS (HPRD) [PMID 11022048, 12444546]; HSP90AA1 (IntAct/BioGRID) [PMID 19875381]; KIT (BioGRID/HPRD) [PMID 12878163]; LIMS1 (IntAct/BioGRID) [PMID 23414517]; MDM2 (BioGRID) [PMID 32066565]; NRAS (IntAct/BioGRID/HPRD) [PMID 16169070]; PPP1R3B (BioGRID) [PMID 23414517]; SIAH1 (BioGRID) [PMID 17998205]; SIAH2 (BioGRID) [PMID 17998205]; TP53 (BioGRID) [PMID 32066565]; VIRMA (BioGRID) [PMID 29507755].